GO term: adenosine receptor binding
Species: Bos taurus
Database: Gene Ontology annotations
Description: Binding to an adenosine receptor.
Identifier: GO:0031685
Parent terms: is a G protein-coupled receptor binding
Child terms with annotated genes: A1 adenosine receptor binding (2)
Aspect: molecular function
Evidence codes: IEA electronic annotation

Genes annotated directly (2):
- ADA2 (adenosine deaminase 2): enables, IEA
- USP4 (ubiquitin specific peptidase 4): enables, IEA

Further genes annotated to more specific terms (2):
P2RY1 P2RY2
